# lymphangioleiomyomatosis

Organism: Homo sapiens
Source: Harmonizome dataset DISEASES Text-mining Gene-Disease Association Evidence Scores
Set type: disease
Association: gene-disease associations from automated text-mining of biomedical literature
Measurement: association by text-mining

Genes (83):
- TSC2 (TSC complex subunit 2)
- TSC1 (TSC complex subunit 1)
- MTOR (mechanistic target of rapamycin kinase)
- RHEB (Ras homolog, mTORC1 binding)
- VEGFD (vascular endothelial growth factor D)
- MLANA (melan-A)
- GLE1 (GLE1 RNA export mediator)
- PGR (progesterone receptor)
- RHEBL1 (RHEB like 1)
- RPS6KB1 (ribosomal protein S6 kinase B1)
- FAM161B (FAM161 centrosomal protein B)
- PMEL (premelanosome protein)
- ART5 (ADP-ribosyltransferase 5)
- ESR1 (estrogen receptor 1)
- MMP2 (matrix metallopeptidase 2)
- FXYD1 (FXYD domain containing ion transport regulator 1)
- FLCN (folliculin)
- AKT1 (AKT serine/threonine kinase 1)
- RPS6 (ribosomal protein S6)
- PROX1 (prospero homeobox 1)
- SRF (serum response factor)
- CALD1 (caldesmon 1)
- PLAAT3 (phospholipase A and acyltransferase 3)
- RICTOR (RPTOR independent companion of MTOR complex 2)
- RPE (ribulose-5-phosphate-3-epimerase)
- FLT4 (fms related receptor tyrosine kinase 4)
- TFE3 (transcription factor binding to IGHM enhancer 3)
- LYVE1 (lymphatic vessel endothelial hyaluronan receptor 1)
- EIF4B (eukaryotic translation initiation factor 4B)
- ART1 (ADP-ribosyltransferase 1)
- MYH10 (myosin heavy chain 10)
- MMP14 (matrix metallopeptidase 14)
- ART3 (ADP-ribosyltransferase 3 (inactive))
- PCNA (proliferating cell nuclear antigen)
- VEGFC (vascular endothelial growth factor C)
- HMGCR (3-hydroxy-3-methylglutaryl-CoA reductase)
- MITF (melanocyte inducing transcription factor)
- CTSK (cathepsin K)
- RPS6KB2 (ribosomal protein S6 kinase B2)
- TACC3 (transforming acidic coiled-coil containing protein 3)
- MMP1 (matrix metallopeptidase 1)
- GNRH1 (gonadotropin releasing hormone 1)
- UTS2R (urotensin 2 receptor)
- CKAP5 (cytoskeleton associated protein 5)
- MMP16 (matrix metallopeptidase 16)
- CLIP1 (CAP-Gly domain containing linker protein 1)
- MMP9 (matrix metallopeptidase 9)
- SLC5A5 (solute carrier family 5 member 5)
- CYS1 (cystin 1)
- RPS6KA1 (ribosomal protein S6 kinase A1)
- PKD1P6 (polycystin 1, transient receptor potential channel interacting pseudogene 6)
- STAT3 (signal transducer and activator of transcription 3)
- CD9 (CD9 molecule)
- DDR2 (discoidin domain receptor tyrosine kinase 2)
- CD63 (CD63 molecule)
- CD34 (CD34 molecule)
- CHFR (checkpoint with forkhead and ring finger domains)
- CALM3 (calmodulin 3)
- CALM2 (calmodulin 2)
- TIMP2 (TIMP metallopeptidase inhibitor 2)
- CALM1 (calmodulin 1)
- CCL24 (C-C motif chemokine ligand 24)
- PDGFC (platelet derived growth factor C)
- DDR1 (discoidin domain receptor tyrosine kinase 1)
- HBA2 (hemoglobin subunit alpha 2)
- EIF4EBP1 (eukaryotic translation initiation factor 4E binding protein 1)
- TIMP3 (TIMP metallopeptidase inhibitor 3)
- IGFBP6 (insulin like growth factor binding protein 6)
- CMA1 (chymase 1)
- PTGER4 (prostaglandin E receptor 4)
- CXCR6 (C-X-C motif chemokine receptor 6)
- IFNA2 (interferon alpha 2)
- GYPA (glycophorin A (MNS blood group))
- DEFB1 (defensin beta 1)
- CDK1 (cyclin dependent kinase 1)
- PKD1 (polycystin 1, transient receptor potential channel interacting)
- WIPF2 (WAS/WASL interacting protein family member 2)
- PRLR (prolactin receptor)
- RPTOR (regulatory associated protein of MTOR complex 1)
- PRDX2 (peroxiredoxin 2)
- HBA1 (hemoglobin subunit alpha 1)
- F8 (coagulation factor VIII)
- FXYD5 (FXYD domain containing ion transport regulator 5)
